axon hillock
Mus musculus, Gene Ontology annotations

Portion of the neuronal cell soma from which the axon originates.

Identifier: GO:0043203
Parent terms: is a cellular anatomical structure; part of axon; part of neuronal cell body
Aspect: cellular component
Evidence codes: IBA biological aspect of ancestor; IDA direct assay; IEA electronic annotation; ISO sequence orthology

Genes annotated directly (10):
- Adcy1 (adenylate cyclase 1): located in, ISO
- Aurka (aurora kinase A): located in, IDA (part of neuron; part of dorsal root ganglion) PMID:19668197
- Cck (cholecystokinin): located in, ISO
- Htr1a (5-hydroxytryptamine (serotonin) receptor 1A): located in, ISO
- Map2 (microtubule-associated protein 2): is active in, IBA | located in, IDA (part of sensory neuron of dorsal root ganglion) PMID:28426968; ISO
- Ndel1 (nudE neurodevelopment protein 1 like 1): located in, IDA (part of neuron; part of dorsal root ganglion) PMID:19668197
- Prkcz (protein kinase C, zeta): located in, IDA (part of neuron; part of dorsal root ganglion) PMID:19668197
- Serpinf1 (serine (or cysteine) peptidase inhibitor, clade F, member 1): located in, ISO; IEA
- Sptbn4 (spectrin beta, non-erythrocytic 4): located in, IDA (part of CNS neuron (sensu Vertebrata); part of cerebellum) PMID:15381686
- Tpx2 (TPX2, microtubule-associated): located in, IDA (part of neuron; part of dorsal root ganglion) PMID:19668197
